microRNA set: response to toxic substance
Species: Mus musculus
Database: miEAA, miRPathDB GO Biological process mature

microRNAs (3):
mmu-miR-141-3p, mmu-miR-142a-5p, mmu-miR-186-5p
